Organism: Homo sapiens
Source: Gene Ontology annotations (part 9 of 9)
Aspect: cellular component
Further genes annotated only to more specific terms: 5567
Evidence codes: EXP inferred from experiment; HDA high-throughput direct assay; IBA biological aspect of ancestor; IC inferred by curator; IDA direct assay; IEA electronic annotation; IGI genetic interaction; IMP mutant phenotype; IPI physical interaction; ISO sequence orthology; ISS sequence or structural similarity; NAS non-traceable author statement; TAS traceable author statement

Genes annotated directly: located in, ISS; IEA, continued:
RFX2, RFXANK, RGS7BP, RIC8A, RIT2, RNF112, RNF151, RNF157, RNF25, RNF31, RPE65, RPL39L, RSPH1, RUNX2, RYK, S100A4, SACK1A, SAMD7, SAMM50, SAXO4, SDS, SENP3, SEPTIN4, SEPTIN8, SHPK,
SHROOM4, SIX4, SLC16A7, SLC23A1, SLC24A4, SLC39A11, SLC46A1, SLCO2A1, SLF1, SMCP, SMTNL1, SMU1, SNORC, SOHLH1, SOHLH2, SOX6, SOX8, SPACA9, SPAG16, SPAG17, SPAG8, SREBF1, SRRT, ST6GALNAC6, STAC3,
STIP1, STPG4, STRA8, STRN, STX19, STXBP1, SVBP, SYT2, TAFA2, TBC1D15, TBC1D32, TBCD, TBX20, TDRD1, TDRD6, TDRD7, TDRKH, TENM1, TENM4, TENT2, TENT5A, TESMIN, TET3, TEX10, TEX15,
THOP1, THRA, TIAL1, TIAM2, TINCR, TMEM119, TMUB1, TRIB2, TSC22D3, TSC22D4, TSGA10, TSPY10, TSPY2, TSPY3, TSPY4, TSPY8, TSPY9, TSSK2, TTLL4, TTLL6, UBD, UBE3A, UBTFL1, UFSP2, UNC13A,
VIRMA, VPS26B, WASL, WDFY2, WDR18, WDR54, WDR82, WT1, WTAP, XPNPEP1, YAE1, YTHDC2, ZBED3, ZBTB42, ZIC2, ZIC3, ZNF593, ZNF706

Genes annotated directly: located in, IEA (1372):
MTR, MAGEB2, TACC3, ANK3, SNAI2, SLC30A5, PLXDC1, GOT1L1, RUMY1, ALDH1L2, SRP9, ARHGEF4, ADH5, MVB12B, NDFIP1, POU2F2, USP48, LAMTOR5, STAU2, BIN3, PPP2R5D, AHRR, KIAA0513, LRRC41, SCRG1,
GH2, PDLIM2, ZFYVE16, KCNS3, NBPF5P, LOC102724250, EEFSEC, KPRP, SPZ1, NBPF19, REXO1L1P, DPF1, ENGASE, HES1, APLP1, ELMO2, MEX3C, CD163L1, IL1R2, PPP6R2, GSTM5, HAUS1, PSMB9, NNMT, DNAJB13,
TMEM235, FRS2, SLC4A1, CDK9, INVS, COPG1, PEBP1, ITPR1, ARNT2, HSF2, NBEA, ATG10, EMX1, PPP1R3G, INMT, C1orf198, ASAP2, TEX14, GRK3, F13A1, PPY, GSTA1, EPN3, SFT2D3, DENND3,
CR1L, TTPA, RAP1GAP2, STX17, PSMC1, DVL1P1, STON2, SNX20, HSFX1, MAF, NAT2, ENTHD1, TEAD4, BPIFB4, C11orf21, MRPL21, GABBR1, NCOA7, CACYBP, IFRD1, FABP1, CEP57, MRI1, DCX, ITPR2,
AFP, CSHL1, MAGEB4, TINAGL1, RABGAP1, GLTP, ARHGDIG, NGEF, IKZF1, CCNDBP1, ZFAS1, SHANK3, SAFB2, IRAK1BP1, IRF2BP2, KLHL42, MMP28, COPS7B, LRIG2, RAB5IF, HSFY1, UBE2E3, ARFGAP2, ASAH1, PIK3R4,
STAM, TFR2, TAF7, NEIL2, RUSC2, PSMB11, TTLL10, AQP2, FNBP1, SH3BP1, DDX59, SHANK2, CREG2, FDPS, ACOT6, DPYSL5, ZNF35, CLK3, CTU1, MAGEB16, TBP, ZNF165, DOCK6, RAI1, CDK20,
NFE2, PBXIP1, CAPZB, SNX15, CNTF, RASGRF2, PPP1R14B, DACH1, FAF2, HSPA4, NOP56, GSDME, ERG, MPP4, PLA2G4D, SP140, VTI1B, GFER, LRPPRC, ATP10A, SCARB1, GSTK1, MYO3B, PPA2, ID1,
PAPSS1, CLIP3, ESD, CHMP1A, DBNDD2, EXOSC6, SHC1, SNX5, PDCD2L, LIMS3, PALM3, UNC13B, MED28, DYNC1H1, SPRR2F, CDC37L1, IL16, RAB11B, AAMP, PTPN20, KCNS2, COL2A1, ERAP2, MYLIP, RNF125,
ANKRD6, ZNF274, PYROXD1, LOC102723573, ZNF717, IPO8, APOL5, CDC34, SLC2A4, CYTH3, GAPDHS, RASSF5, ACOT13, GKN1, SPANXC, CUBN, M6PR, GPRASP1, NDN, HAL, PCOTH, HSPBAP1, PGLS, SPRED1, DENND2D,
SLC27A1, OSBPL1A, PKNOX2, CBL, KPNA6, MAGEC3, PDCD2, SPATS2, ST13P4, BCLAF1, SMNDC1, RBP1, PNPLA8, GALM, PLCD3, ZFPM2, TULP2, CAPNS1, AQP11, FBXL12, ANAPC10, UEVLD, MAGEB18, KCTD13, VGLL2,
SFTPD, ADH1C, OGFR, CA6, ARNT, DEUP1, ATP6AP2, ACAP1, RDH8, CCT3, SERPINB10, CREM, TRAIP, AGAP1, LRP2BP, CLINT1, ASAH2B, S100A14, ZNF175, ICA1L, RNF214, UBL4B, FMNL1, GPRASP3, ARHGEF9,
EIF3H, GLTPD2, EMILIN3, ANP32E, PRLH, NHLRC1, ZFP62, PPP1R8, ARID3C, ERC2, UNKL, UACA, TBC1D25, MMP2, SEPTIN12, DLX5, IARS2, EPAS1, CDH11, STAP2, PPP4R3B, MAGEB17, PTPRH, PTGR2, DTX2,
A0AB56IDB0, PSMB8, RAB2B, TMPO, RHBDF1, EIF3I, AP4M1, FBXL20, RLBP1, SPSB1, HARBI1, AKR1B1, VPS35, CCN4, NFKBIB, COPZ1, IL12A, HHIP, ABLIM3, WBP11, NUDCD1, ENOPH1, FAM110A, ZFYVE27, ZNRD2,
TEKT4, DTNA, RABEPK, SPATA17, MS4A3, MYOD1, ODAD2, KLKP1, CARD17P, RBP5, MCOLN3, SELENOS, PARPBP, ZNF135, MAGEB1, UBB, DAAM1, NXT2, SCAPER, ATP6V0A1, ZNF346, NEUROD1, ZNF383, EEF1AKMT1, TGM5,
POC1A, STK40, SMC4, RRP7A, DOT1L, CLDN10, RAC2, HIVEP3, MVB12A, AKR1E2, CALB1, AHCTF1, TRIM16L, SH3D19, PROX2, RAB2A, DPYSL4, RAB12, TLX2, SLIRP, BEGAIN, CC2D2A, TTN, EIF3K, CLCN5,
RHOQ, TEKT5, PPP6R1, DARS2, STON1, EXOSC7, TTR, FNDC3B, DUT, BNC1, TPH1, CCDC62, PARD3, THSD1, FAIM, E2F1, SHB, CDCA7L, IL17RE, UMODL1, GOLT1B, MAP3K14, TMEM50B, EPM2AIP1, SIRT5,
RNF11, SPDYC, PCNT, PPFIA3, TMF1, INSM2, DUSP15, RNF17, ROGDI, SERPINA9, BLID, ABLIM1, EPPIN, CLDN19, RABGEF1, HSP90AB2P, ARFGEF2, ACY1, ANK1, ASAP3, PDLIM7, PSMB10, WDR64, ITK, MECR,
E4F1, CTNNAL1, NBAS, POLR3F, ABI1, URM1, APOL3, PKNOX1, ARHGEF28, DHODH, CIDEC, PHACTR4, EHBP1L1, DHX29, AP1S2, NREP, EFHB, DNAI1, ASAH2, VAX2, UPB1, RAB24, PHPT1, COL1A1, NBPF15,
LDHA, EMC6, ABHD13, IQGAP3, A0ABJ7H8I7, TRIM29, FSD1, LRRC18, CIT, PLA2G12A, OLIG2, CSH2, NUCLEOLIN, CYBB, FMN1, ID3, SPRR4, CTU2, MYRFL, ELOC, PLIN2, RBP2, AHCY, SMYD3, USP32,
CHRDL2, IPPK, GH1, ID4, BCL2L11, BLCAP, ERVK-21, PEG3, CDKL4, STK31, GUCY1A1, CPPED1, NSF, MLLT6, TBC1D4, IPO13, SYNPO2, KPNA7, DENND6B, PMVK, GDF9, IFT80, HEBP1, MAGEB3, ZNF836,
ADH1A, ELF5, SLC23A2, PHLDA3, ECH1, KNCN, HGFAC, TEKT2, CUEDC2, PELO, SPRR1A, KBTBD13, SBK1, FANCG, CST7, PGK2, PKN3, EI24, SPRR3, GABBR2, HSP90AB4P, HPGD, ASPH, SPANXB1, ENO2,
ARHGAP44, PLD3, ALOXE3, PANX2, CNFN, THRSP, PHKA2, FABP2, SUGT1, NHS, LAMB1, PEX5L, SPRY3, GLRX, ALDH18A1, TP53TG5, TDRG1, EIF3M, STX4, LOC124905558, BBS9, SPRR2G, TCL1A, PPP2R2B, MPG,
EPHX2, GGNBP1, THTPA, RASGRP3, CCL5, AP4S1, DPYSL3, PALM, FAM110B, ARMS2, RPL10L, FZR1, TWF1, SAP25, AIDA, FUS, PMM2, TULP1, DIDO1, PIPSL, TEC, COPZ2, FST, BCL2L14, ZFYVE9,
ACTN3, WDR55, SOX15, IL1RN, CREG1, CCDC89, PHKA1, TOMM34, CAMTA1, CDKL2, EPB41L3, NDC1, ZIC1, ERVK-19, SSTR2, TEKT1, BBS1, LDLRAP1, S100A16, PATL1, AMER1, DYNC1LI1, BAK1, ACTRT3, OMP,
MFF, STARD7, ATG9B, NCF2, YIPF3, NOX3, LMTK1, SDCCAG8, NBPF26, SPANXD, ADH1B, PXDNL, HARS2, MAGEB10, GPT, MBD3, RAB31, RAPGEF6, SPSB2, BBOX1, SAMD4A, UFD1, CLIC6, PARD6B, ZFTRAF1,
TOP1, ERVK-25, TDRD5, HCFC1R1, TRMT44, TNIP1, NRAP, TRIM47, RINT1, HERV-K104, FASLG, CD81, BMP15, FLT1, DGLUCY, LDHC, TARS2, TSPY1, FABP3, CALCOCO1, LPP, SPRR2B, EPHB1, SIAE, PLEKHA8,
VMAC, SNX16, SPATS2L, SPATC1, SPR, KIZ, RAB11A, PIP5KL1, PPP1R14A, THAP4, ZNF616, PSEN1, FMN2, CABLES1, ENO3, TAP1, CUL9, NBPF10, TAF7L, FBXL3, SNRPD3, PLIN4, NPEPPS, GJB1, TBX21,
FOLH1B, BLOC1S3, CSH1, PSME3, ECSCR, PGR, RNASEH1, AKT3, CTSC, BCL11A, ALOX15, CABP5, SEC22B, HNRNPD, ABCA3, NCAPH, HSP90AA4P, ALB, ERGIC3, CMTM3, ALMS1, GRIP2, PYDC1, UNC13D, NBPF4,
GOLGA3, LZTS2, SRSF7, NBPF8, ACAP3, HSD17B1, PLD1, TEKT3, CLLU1, CISD2, PTGIS, JAK3, PPP6R3, MAP3K2, ATP8B2, OSTF1, PLEKHA4, IPCEF1, CDC20B, PURA, ZNF665, TNNI3, MAGEC2, MBD2, CTSD,
RDM1, GCC1, NIT2, YIPF4, HEPN1, SFT2D2, GCC2, EIF3J, EIF3F, NBPF3, SLC4A1AP, PRRC2A, DMRT1, DAZAP1, ATAT1, FEM1C, HNRNPA1L2, IFI44L, AFDN, CSDE1, HSP90AA5P, PRKCG, PSMC3, NEB, ZFAND6,
SSC5D, OSBPL2, ANKS1B, BCAS4, KIF26B, MTAP, SIN3B, NEK3, UNC13C, GEMIN2, TTC41P, CNOT8, SLC2A1, TBX2, PFKL, ARHGEF18, DNAJB3P, KRT6A, KDR, SPECC1L, PARD6G, PLCZ1, CNOT4, GMEB2, BAD,
APEX2, NBPF6, DPYD, RBP7, FBXL4, NET1, ACTMAP, CIDEB, NBPF9, RPL22L1, SEC22C, ASPM, OXT, DEPDC5, RACGAP1, CISD3, KDM3A, KCNN3, NKIRAS2, ZNF385A, CAPNS2, SLC30A6, PCSK7, GPD1L, BBS4,
DERA, SPSB4, PNO1, PDCD6IP, E2F5, N4BP2, HAS1, SMO, SYT8, GIMAP7, PIGT, SIX1, ARHGAP42, TBC1D5, TPMT, BECN2, CAV2, NTHL1, ANKS1A, AARSD1, NUSAP1, NFATC2IP, MTHFD1, AREG, LYST,
SEPTIN10, BCL9, LAMTOR3, KRT15, RGPD5, NKX2-5, CAPZA3, HIVEP1, TULP3, GULP1, SIX5, GSR, KRIT1, PDRG1, ARCN1, IRX3, DVL3, BRCA2, U2AF1L4, RASA2, ATP10D, LRRC51, USO1, NRBP1, IL13,
GCSAM, ASB6, RBM27, UBC, ARHGEF3, ATG9A, GATM, FILIP1L, APOL6, ALDH1L1, MAGEA11, UBTD2, VPS36, TP73, SUMO3, TPI1, EPN1, DNAJC5G, RC3H1, TPM4, ERCC8, PIK3AP1, PITX1, COMMD6, CPE,
NBPF11, RAB11FIP5, PRKCQ, DNASE2B, AARS2, KAT14, PDPK2P, GLIS2, MEX3A, GBP4, NTRK3, ATP9B, TFCP2L1, CBR1, EAPP, STARD13, ARL14EP, AOX1, ERGIC1, PTTG3P, S100A3, UNC5CL, WRAP73, ARHGAP17, STXBP6,
ZNF415, GNPNAT1, FAM20C, NBPF12, VASP, PBOV1, TKTL1, MYO15B, SSU72, NOX1, FRMD4B, AKAP10, PDE4A, DPYS, DNASE1L2, MAP2K4, SEPTIN7, ARFGAP3, EEF1A1P5, ATP1B3, CNKSR2, RHBDF2, IPO11, UPP1, TNS1,
TNMD, SERPINB7, TNFSF14, KPNA3, PLEKHA5, DOK2, GSTA2, DFFA, CAPS, NEURL2, TOR1A, MAST4, XDH, ATP8B4, DNAI2, ZMYND15, SNX10, DCT, SPRY1, PGD, ELMO3, FGFR1OP2, TIPRL, PFKM, MEA1,
H1-8, RGS17, SLC7A6OS, CENPU, CNOT11, GOLT1A, DNAJB11, MLLT11, TNIP3, COL21A1, ANKHD1, SEPTIN5, PTGES, KCTD11, EIF3B, TBPL1, CDKL1, ASCL5, NACC1, SPP1, ITPRID2, RBM42, AP3D1, KPNA5, TPBG,
HSP90AA2P, ZNF727, ATL1, TMEM79, BIVM, MALRD1, TK1, DMTN, LGALS7, GLI2, ATP9A, SAT2, STRIP1, CENPM, DCAKD, RALGPS2, CTNNBL1, NBPF14, MIER1, CTCFL, NEURL1, SERPINB2, VTA1, NPL, NUCB2,
FABP9, PLCL1, MNDA, RPSA2, RAD9A, ARHGAP35, CPTP, RELB, CRYGB, GSTA3, RGS18, WDFY4, BMX, MCM3, SDR9C7, MAGED1, INPPL1, EIF4E1B, ATP8B3, ARHGAP22, ST13P5, LONP2, RER1, FOXA2, FABP7,
IL17RB, HARS1, RNF8, RAVER1, XRN1, DBNDD1, CNOT10, NPY, PRKD3, BBS2, GSTA5, PARP12, MATK, SEC31B, CDR2, SOD2, GTF2I, CNOT3, PEA15, CTBP1, PPP4R3A, COPB1, ZNFX1, ILKAP, GTF2A1,
INPP5E, CYBA, RIN2, MUC1, ZFAND5, SFT2D1, THG1L, ANK2, ZNF622, CRIPT, HSP90AB3P, RABGGTB, ARMCX6, MAGEA13P, GRAMD2B, MRPS21, ZNF883, DAPP1, DNAJA1, STRBP, TOR4A, AMPH, VTI1A, BANF2, CBX4,
ABLIM2, HSP90B1, AKAP14, HMGN1, MRM3, CCHCR1, NISCH, CA8, NCAPG, NOTCH1, ELOB, GIPC2, CBLB, TXN2, PPP1R14C, WASF1, SMYD1, NMRAL1, SERPINB4, HAP1, SHANK1, PECR, FBXL16, GJB3, HDGFL3,
ARHGAP10, C20orf203, SLC2A4RG, RAB6D, NSMCE3, RAVER2, PMFBP1, AMDHD1, PSMF1, G2E3, NPAS2, GRIN3A, SGK2, TM9SF2, ARFGEF1, WIPF3, ARFGAP1, RABEP1, GRAMD4, RANBP3L, AP3M1, PLEKHA8P1, NQO2, TAGLN, ARL2BP,
VSX2, YIPF7, ADA, SALL4, TEX22, TTF2, ASAP1, SCFD1, TRIT1, EIF3CL, NR3C2, ATXN2L, MYRIP, GK2, FKBP15, DOK1, ARL6IP1, EIF3C, PTTG2, NBPF7P, VPS16, EHBP1, XRCC5, PSAPL1, ANKRA2,
PLEKHG6, AKR1C8, SYNC, MAFIP, ATP10B, HERVK_113, FBXW12, FCGR2C, USP19, MTRR, SOD3, DOK3, MFSD2A, ERVK-9, UBE2Z, MID1IP1, FATE1, SEPTIN3, STARD10, TERT, ZNF528, POR, BMAL2, GHRL, ERVK-8,
PHACTR1, HYKK, GSTZ1, MEX3B, APAF1, PARD6A, GALK2, EPS8L1, RAPGEF4, PLD4, UBE2Q2, MCTP2, RPL36AL, TSPYL2, PPP1R14D, ABHD12, KAZN, DPYSL2, CKM, JRK, ANKRD34B, COPE, CNTRL, JOSD1, NCOA2,
CRABP1, SERPINB11, ZFR, MELK, IL17RD, PDE4D, EIF3D, TOR3A, DNAAF3, PECAM1, HDLBP, NBPF20, INPP5F, GC, TSSK1B, PLA2G4F, PPP2CB, SNX30, RALGPS1, TAFAZZIN, RNF216, NTN3, RBM25, ATP2C1, STPG1,
ACAP2, LRRK1, DNAJC5, TRPV2, MPHOSPH6, SRSF3, EXOSC1, NAT1, MED15, CD163, Q1T7F1, TFIP11, STING1, ATP1B2, AKTIP, DFFB, EIF3L, IL12B, EXOC3L1, IQSEC3, FAM114A1, GRAMD2A, CAPSL, PPFIA4, ALDH8A1,
ZKSCAN8, PSMC4, TOR1B, SGK3, WSB1, TEKTL1, LZTS1, ARHGEF16, AKAP8, FAF1, GTF2A1L, PMP2, VPS29, ERAP1, COBL, SEPTIN6, YIPF5, COL22A1, PPM1G, C1QL1, PSMC6, MLPH, NOXA1, PLCL2, TJAP1,
GCG, FAM20B, CDKL3, CLIP1, STOM, SYT11, NDC80, PPEF2, SCRN1, DNAJC5B, CDA, AP3M2, NEK2, ADH4, ERBB2, SEPTIN1, LOC124905564, RAB6A, ANAPC11, EFNB1, MMGT1, ENAH, SPATA4, LXN, CCDC6,
PRKD1, LIMA1, SMPX, STXBP4, ZNF267, PHLDA2, CMTM8, LEP, MAGEB5, RNASEL, SCN3A, NPHP1, REL, ZC3HAV1L, BARGIN, CNKSR1, TNFSF11, PGPEP1, ATG12, GPSM3, EDARADD, FLAD1, SH2B1, IFNGR2, NTRK1,
MPPE1, ADH7, CD248, RAB11FIP1, SERPINH1, TMEM50A, SUN1, TAFA5, ALOX12B, ARHGAP33, SLC2A2, MEX3D, NEURL1B, GPS2, STX3, APOL2, ERVK-16, ARID3A, SP1, SIGMAR1, ADH6, SELENOW, ALG13, NOC4L, MRPL33,
ZBTB33, HTR1B, NKIRAS1, WAS, PCBD2, RNF32, SFTPB, MAP1LC3A, BBS5, CRIP3, EWSR1, MECP2, PABPC5, USH1G, GSTA4, UPP2, IFI44, PARS2, SAMD4B, DMP1, CYB5A, GIGYF2

Genes annotated directly: is active in, IBA (730):
MYL12B, RGS9, CA5B, KLHL28, PSMD12, FHOD3, GRK6, RSPRY1, CST5, ANXA9, PRAMEF2, ETNK2, CCNI, ARL5A, CAMK2A, UBE2L5, ZNG1F, S1PR5, MYH4, APOBEC2, ARPC2, CYP2C8, MC1R, DDI2, AKAP4,
MARCHF1, SULT1E1, ACBD5, TRIM64C, PFDN6, PKIB, MC2R, CAST, ZNG1E, TUBB8, PPP4R1, NOVA1, FGF17, TK2, AK2, ASB2, PIK3C3, CDC14B, KIF1A, GRK1, DCAF8L1, GSTT2B, DUSP19, CDC14C, CDK15,
DUSP13B, DYNLRB2, CYP2A6, CACTIN, PPP1R16A, LRRD1, OAZ1, CPOX, PABIR3, MAP4K1, BORA, LGALS12, DUSP23, CCDC88A, PDCL2, CDCA4, PITPNB, TRIM49B, SULT6B1, S100G, PPP1R1A, ANXA13, ZNG1A, PRPSAP2, CAMK2G,
ARL17A, C15orf40, PITPNM1, CAPN12, GLUL, CCNE2, NPM3, RCAN2, TTBK2, TRIM43B, MC5R, ACAD11, DCAF6, HERC2P3, DHPS, DNAJB7, MYH1, CNR2, FGF11, PRKAG1, TUBB2B, PP2D1, EPPK1, GNAT1, MYO7B,
DDI1, TBC1D2B, OPA1, LGSN, HUNK, SKOR1, WDTC1, CYP2F1, TRIM73, GAB3, CAT, CCNE1, CYP2J2, DCAF8L2, IPMK, RNF149, RFPL4B, ATP5IF1, PDPR, CYP2W1, CAPN6, PLAAT4, UBA3, MYL7, LIMS2,
EHD4, EGLN2, CCRL2, FGF6, ITPK1, KIF6, RNF148, PHF24, ZCCHC13, NELL2, CCIN, LIX1, ACTL8, TUBB4B, ANXA2P2, RCBTB2, GRTP1, MYH7B, MARF1, MAK, NEU4, PRAMEF10, MARCKSL1, UBR3, TRIM51G,
KLHL38, CAMK2B, TESK2, PCF11, SCAF8, RPS6KA6, CFL2, AKAP3, CUL2, SENP6, MCF2L2, KIAA1755, MYLK4, FCHO2, DCTD, ACTBL2, UBE2D4, NEDD8, CYP2E1, CCNP, UXS1, FBXO48, FTH1P19, ARRDC2, CCNA1,
GALT, ACTG1, PRPS1L1, CIROP, CRKL, PRAMEF4, POTEE, ACADL, PARVG, OCM2, PRAMEF11, FGF2, PSMD14, CYP2C9, TRIM43, DNM1, PKLR, TRIM44, PLAAT5, MYO1G, ARAF, SPEM3, POTEI, MYL10, FGF19,
ANXA7, DDX17, GLMN, TUBA1B, DTYMK, MT4, TUBA3E, GNAO1, APBA2, CALML4, PIK3C2B, GPR6, GNAT2, CASP5, PTPDC1, PRAMEF18, APOBEC3B, TRIM61, POTEF, EFCAB11, NEU3, HSD3B2, MTMR4, MIOS, GLCCI1,
FTMT, HERC6, SEC14L6, FRAT2, CDKN3, PSKH2, DZIP1L, AK3, KIFC1, TUBA4A, CYP2B6, PRAMEF14, ARHGEF6, KIF19, CAPN14, RPIA, RNF19A, APOD, ENTPD5, BRINP3, CHAC1, HMBS, ARHGEF17, FRYL, RILPL2,
SULT1C4, CST4, KIF2C, TRIM72, FGF14, PRPS1, TSEN2, AREL1, PFN2, NTMT1, KIF2B, DRC11, PARVB, BNIPL, NME4, DPH7, FGF9, FCHO1, FGF12, KIF17, AK4P3, HSPA14, DYNLT5, PRAMEF19, PITPNM3,
TRIM40, DDHD2, KHDC1L, DACT2, TRIM74, SSH3, GAK, TUBE1, ALDH3B2, FGF4, NPM2, KIF7, AKT1S1, TRIM49C, PRAMEF27, S1PR3, WDR7, CDK2AP1, DCP2, KBTBD3, DUSP5, ADAD1, DCUN1D4, INPP5B, KLHL23,
NMRK2, PRAMEF8, DCLK2, CAMKV, NACA4P, KIF3A, TRIM54, PRKAG2, MOB3B, S1PR4, TUBA3C, FSCN2, TASP1, LRRC59, FEZ2, MAGI3, SMPD3, PDXP, KIF1B, TUBAL3, PRAMEF13, TUBB2A, ALDH3A2, NRIP3, SPOPL,
SH2D7, FGF8, GPR119, MOB3C, AK4, PIM2, MAP3K9, FIGNL2, ARF1, ACBD4, BLM, GNB4, MAPK13, WRN, ECPAS, S1PR1, RNF146, CASP4, CDK3, DCTN2, KIF25, RPS6KA4, CHKA, AKR7L, PARP15,
HDHD2, ARG2, STMN4, ARL5C, GHDC, CLPB, ANKIB1, TUBA1C, ARHGEF25, SARDH, MDH2, BSDC1, TUBB8B, MROH6, GNB2, PRPSAP1, NUDCD2, FBXO3, TBCEL, PRAMEF26, EHD1, PRAMEF15, GADL1, LRRC75A, GPR12,
CALML3, CST3, CA13, MYG1, PRAMEF20, ISOC1, LPAR1, CCR1, CAPN15, NLRP13, ZNG1C, HPS5, NLRP7, ARHGAP9, GSTT2, KLHL35, AVL9, FRZB, PLEKHG4, PLK1, LIPT1, PHKG2, RGS11, FTHL17, FGF3,
MYH11, NMRK1, MT1DP, VWA8, TRIML2, CCNF, DOCK2, RECQL, KLC2, PDIK1L, MYH2, KLHL17, NOXO1, BMP2K, CYP2S1, LPAR2, TUBB6, HDDC2, RILPL1, GATD1, MARCHF8, MTHFSD, HSPA7, GAB4, SNRPN,
CYP2C18, PCYT2, CCNJL, FOXRED1, MTIF2, STMND1, NNAT, KIF1C, HSD3B1, STK10, ARL14, HASPIN, ZFAND1, CDH3, ARRDC5, POLG2, SYAP1, FGF16, MYO1F, UBR1, KLHL30, CCDC78, STOX2, MYO19, DCUN1D5,
HSPA2, MYL11, EVPL, PRAMEF6, LIMS1, RNF133, KIF21B, SRSF12, PRAMEF22, CAPN13, ANXA8, ACOT12, LOC107987545, PIK3C2G, NOVA2, PFN3, PTAR1, CHKB, GNB1, DENND11, KLC4, KLHL29, KBTBD12, TXNRD2, UBE2D3,
GAMT, UCK1, FGGY, TSNAXIP1, ACRV1, SFTPC, CCR3, ENTPD6, CAPN11, DCLK1, SAE1, AGFG2, TRIM49, FIGN, MYO5C, GRK7, PRAMEF5, TUBA1A, CCNG1, PRAMEF33, HSPA13, ARF3, PRAMEF17, CDK17, LRRIQ4,
ARL11, IP6K2, PDE6D, POTEJ, NEU1, ADARB2, MOB3A, ACMSD, LOC107984156, TYW3, MT1HL1, GUK1, FUBP1, FGF7, NAGA, RCAN3, CSRP1, CHAC2, DNAJC6, TPRG1L, UBE2D2, EHD2, RNF215, CCNB3, S1PR2,
CPS1, ARHGAP28, NUDCD3, KY, KANK3, DMGDH, CA5A, GRAPL, PCP4, LPAR3, MSRB3, DNA2, DYNLT2B, MYL12A, ARHGAP40, TLN1, S100A10, AASS, CDK18, ARHGAP39, PRAMEF25, RILP, MAP4K3, KLHL12, PCMT1,
ARL5B, BTG4, KIFC2, FGF20, GPR3, APBA3, MYL9, THNSL1, FGF10, SUCO, KIF9, UCK2, ACAD10, TPD52L3, REPS1, KIF22, CAP2, GNAL, SEC14L3, MC4R, TRIM58, DUSP4, PSAT1, TBKBP1, PITPNM2,
PRAMEF12, OCM, MYO1H, MPV17, KIF23, TYW2, S100A7P3, MSRB2, KLHL11, VCL, PPP1R16B, PRAMEF1, OAZ2, ACADM, CDC14A, HERC4, SPATA2L, TUBG2, DMAC2L, HDC, AGA, TEX26, SYNE3, BRINP2, CYP2A13,
ALKBH1, CYP2R1, CST1, DCAF5, DDX60L, KLHL8, GNAZ, MC3R, PRPS2, FGF18, CALML5, ANXA10, KCTD2, PIH1D2, EPG5, LMNTD1, FBXO25, CSRP2, PATJ, ARHGAP8, MYL5, SEC14L4, PKIG, PUS3, CST2,
CARS2, NUMB, PRKAG3, CAPN9, ADARB1, PGP, CYP2U1, ISCA1, KIF20A, NAPEPLD, GSK3A, LRGUK, GNB3, FGF21, HSPA1L, KIF21A, ZFAND2B, FGF23, AK7, DRC11L, KHDC1, TRIM49D1, CAPN10, KLHL3, GNB5,
PHKG1, CASP12, CYP2C19, PRAMEF7, FGF22, KLHL27, ARRDC1, MAP3K11, TREX2, STYXL2, POTEKP, NTMT2, GTPBP6, CYP2D6, KLHL21, CAPN5, LIX1L, KIF27, TAOK2, ANXA8L1, KLHL18, PPP2R1B, KLC3, ITPKA, TRIM51,
CCNJ, PABIR2, BTG2, DUSP2, AGFG1, FDXACB1, NPPB, PPCS, PPP4R2, ZNG1B, CYB5R4, FGF5, RNF13, NDUFA10, GNA14, UFC1, ULK2, EXD2, DOCK4, TUBA3D, KBTBD8, DYNLT2, AZIN1, CMPK2, RPGR,
CNR1, AGBL2, DCK, PALD1, KLC1, JMY, CYP2A7, RNF19B, MYL2, CCNI2, POMP, ARHGEF7, LRRC8A, STK16, MAP3K21, ARHGAP12, RNF150, BTBD9, PFDN1, CA5BP1, MYO15A, C15orf62, CMTR1, KIF28P, AGBL3,
AGBL1, SH2D6, CHEK2, PSPH, SORBS1

Genes annotated directly: is active in, IBA | located in, IEA (374):
KLHL10, NUMBL, AFMID, DUSP3, SULT4A1, CST8, NKD1, TRIM39, PKMYT1, SKAP2, CELF1, RWDD1, PABPN1L, TSACC, FEZ1, LMCD1, DHX58, TBC1D2, KIF15, ITSN2, DYNLT1, TRMT5, PJA1, DNAJB8, CAPN8,
CASP9, MROH1, MAPK11, IVNS1ABP, BICC1, FARS2, CTH, MROH2A, SGK1, PUM2, CDC42EP3, CAVIN4, KYNU, CDC25B, BAG4, NACAD, TAOK1, GAB1, STAT4, ARF6, MYH7, TREX1, DDIAS, RMDN2, CARTPT,
AFG1L, OTUD7A, CEP192, UNC45B, UBASH3A, ACTL7B, MSI2, PKIA, S100A7A, RASD1, EMP2, BAG5, AK6, RMDN1, HERC3, PPP1CB, FRY, HECW1, KALRN, DGUOK, CSNK1G3, NDRG2, TRIM64, S100A8, UNC45A,
ANKRD37, FBXO44, RANBP10, PPP1R1B, HAUS8, WNK4, ARHGEF37, DDHD1, GAD2, TRIO, HECW2, APBA1, NUDT11, RFPL2, GSTTP2, PARVA, AHSP, HLCS, SAMSN1, KIF5C, RCAN1, STAT6, AGBL4, ARHGAP15, MPV17L2,
CTHRC1, NUDT10, HIPK4, DAB2, CCNB2, DACT3, NUDT4, PRUNE2, MYH6, SERPINB8, SH2D4A, NLRP11, UBA2, KNTC1, TOB1, CA7, NECAB1, VAV2, PAK6, PPP4C, NLRP6, CSNK1A1L, DLGAP5, MYH15, PNCK,
KIF3B, NADSYN1, PVALB, PRUNE1, PLCB2, CSDC2, GAD1, GPCPD1, ARHGEF38, DICER1, SPX, PRKAB1, ACOT7, AK8, PQBP1, TXNRD3, SPEM1, CELF4, HIPK3, PPP2R1A, PAOX, SYNJ1, CDC42EP4, MIB2, GGNBP2,
CLMN, RNF144A, STXBP5L, KIF13A, DYNLT3, MLF2, RANBP17, ALS2CL, CDC25C, ARL3, MKNK2, PSTPIP2, ANKK1, SNRPB, DNAJB6, ASPSCR1, STK39, NT5C3B, BLNK, KIF3C, CAMK1G, ARL2, EPS15L1, ARHGEF10, SPHKAP,
PPP1R12B, RARS2, VAV3, SLA, CARHSP1, STK35, ARF5, FNDC3A, UCHL5, SH3PXD2A, PPP1R1C, LHPP, CDC42BPA, LRRC1, FGF1, RHOBTB3, RPS6KB2, RMND5B, PALMD, IP6K1, ZNRF4, ARF4, TRIM77, CSRP3, MACC1,
ZAR1L, CALML6, DPPA5, NCF1, MTPN, DNM3, ZFAND2A, NCF4, CAMK4, CSNK1D, RABGGTA, MKNK1, GAS7, PUM1, CDC42BPB, GYS1, MCF2, SULT1A2, TOB2, ZMYND19, RANBP6, SERTAD1, RBFOX2, FBXO27, ESPL1,
MOCS3, PTPN18, APBB2, BEX3, HACE1, PRM3, HSH2D, ARL4A, RFPL4AL1, NACA2, CDV3, DPP3, ENSA, RSAD1, RIPK3, PIK3CA, HOMER1, WEE1, GPHN, SNCB, UBASH3B, SIAH3, BIRC8, ARAP3, CAMK1,
AKAP11, KIF5A, TUBB3, MAPK12, ARAP2, SMAP1, LCP2, SMAP2, HAAO, MIB1, LZTFL1, GSTT4, SAMD9L, IDO1, PCBP4, MROH5, PRKAB2, AKR7A2, MYH14, ARPP19, MROH7, DDC, BSPRY, SCGB1A1, CAD,
GRK4, SASH3, EIF1AX, PJVK, PFAS, MYH13, SH2D4B, GSTO2, ALS2, PRC1, OGFOD1, KBTBD7, SORBS3, KSR2, CCDC50, DSTN, ZYX, ARHGAP27, PLS3, PIK3CD, HINT2, TES, ARHGEF10L, NCF1C, RIMKLA,
GNPDA2, TBCE, CDC25A, PCBP3, NPEPL1, CDC42EP1, FSCN3, NPPA, GSTT1, MYH3, PIM3, TRIM75, FBXO17, FBP2, MAP4K2, UPRT, CCDC88B, TRIM67, CAMKK1, EIF1AY, MID1, KIF5B, LNX1, CSNK1G1, MOB2,
TGFBRAP1, ADSS2, IL11, STMN1, SEC14L5, ANXA6, PTPN2, ABHD14A, TRIM64B, RPS6KA1, DNMT3L, CASP10, OAZ3, WEE2, STXBP5, CAP1, LOC344967, TSNAX, PAK5, TNFAIP3, CRY1, RASSF3, MPV17L, PAK3, MYO18B,
MAPKAPK5, KHSRP, FRMPD2, NEDD1, MBNL3, GNA12, VPS39, HOMER3, EIF2AK1, ARPP21, AZIN2, GNAT3, NLRP8, CCNG2, RUFY1, NCF1B, CRY2, SPATA24, HOOK3, TUBB4A, CELF5, DCLK3, EPS15, TRIML1

Genes annotated directly: is active in, IBA | located in, IDA (12):
NRIP2, PRICKLE2, UBA6, RCBTB1, TIMCC, CDC27, PDCL, CCDC184, QDPR, ODAD4, CDC16, KHK

Genes annotated directly: located in, IEA; ISS (14):
- NXF2 (nuclear RNA export factor 2)
- SH3GL3 (SH3 domain containing GRB2 like 3, endophilin A3)
- APPL2 (adaptor protein, phosphotyrosine interacting with PH domain and leucine zipper 2)
- SH3GL2 (SH3 domain containing GRB2 like 2, endophilin A1)
- TARS3 (threonyl-tRNA synthetase 3)
- KCNAB3 (potassium voltage-gated channel subfamily A regulatory beta subunit 3)
- BMAL1 (basic helix-loop-helix ARNT like 1)
- MIOX (myo-inositol oxygenase)
- DTNBP1 (dystrobrevin binding protein 1)
- PTGR1 (prostaglandin reductase 1)
- DDIT4L (DNA damage inducible transcript 4 like)
- NT5C1B (5'-nucleotidase, cytosolic IB)
- KCNAB2 (potassium voltage-gated channel subfamily A regulatory beta subunit 2)
- CLOCK (clock circadian regulator)

Genes annotated directly: part of, IEA (4):
HAS2, HAS3, NPHP4, FOS

Genes annotated directly: located in, ISS (19):
- AHCYL1 (adenosylhomocysteinase like 1)
- AKAP6 (A-kinase anchoring protein 6)
- ARHGEF15 (Rho guanine nucleotide exchange factor 15)
- CEL (carboxyl ester lipase)
- CRYGD (crystallin gamma D)
- CYP4F12 (cytochrome P450 family 4 subfamily F member 12)
- DNAJB9 (DnaJ heat shock protein family (Hsp40) member B9)
- EMG1 (EMG1 N1-specific pseudouridine methyltransferase)
- HEY1 (hes related family bHLH transcription factor with YRPW motif 1)
- LPIN1 (lipin 1)
- P2RX7 (purinergic receptor P2X 7)
- PCK1 (phosphoenolpyruvate carboxykinase 1)
- PDGFB (platelet derived growth factor subunit B)
- SCIN (scinderin)
- SLC22A5 (solute carrier family 22 member 5)
- SPOCK1 (SPARC (osteonectin), cwcv and kazal like domains proteoglycan 1)
- TFPT (TCF3 fusion partner)
- USP9Y (ubiquitin specific peptidase 9 Y-linked)
- ZBTB20 (zinc finger and BTB domain containing 20)

Genes annotated directly: is active in, IEA (7):
ABCC9 CARD6 GALNT3 KCNJ11 NPR2 ORC4 SLC1A1

Genes annotated directly: is active in, IBA | located in, IEA; ISS (6):
AK1 DTD1 HEXIM2 LAP3 OPHN1 TARS1

Genes annotated directly: is active in, IBA | located in, ISS (17):
- DYNLRB1 (dynein light chain roadblock-type 1)
- EIF2AK3 (eukaryotic translation initiation factor 2 alpha kinase 3)
- FGD4 (FYVE, RhoGEF and PH domain containing 4)
- FGD5 (FYVE, RhoGEF and PH domain containing 5)
- GBE1 (1,4-alpha-glucan branching enzyme 1)
- GYS2 (glycogen synthase 2)
- KLHL4 (kelch like family member 4)
- MOB4 (MOB family member 4, phocein)
- MT1A (metallothionein 1A)
- MT1B (metallothionein 1B)
- MT1H (metallothionein 1H)
- MT1L (metallothionein 1L (pseudogene))
- MT1M (metallothionein 1M)
- MT2A (metallothionein 2A)
- PITPNA (phosphatidylinositol transfer protein alpha)
- PPP1R11 (protein phosphatase 1 regulatory inhibitor subunit 11)
- SKI (SKI proto-oncogene)

Genes annotated directly: located in, IDA (30):
AAGAB, ACTR1A, ACTR1B, CATSPERZ, DGCR8, DRC3, DRC7, EXOC4, FAM194C, G6PD, GPRASP2, GRHPR, HADH, IDH1, IFT46, KLHL25, MOAP1, NDUFC2, NELFB, PALS1, PTS, SGIP1, SSBP2, TKTL2, TUFT1,
TXLNA, TXLNB, UBAP1, UTP15, ZCCHC2

Genes annotated directly: is active in, IEA | located in, IEA (4):
BLVRA, FBXO41, JOSD2, VPS54

Genes annotated directly: is active in, IBA | located in, IDA; IEA (6):
- PHLPP2 (PH domain and leucine rich repeat protein phosphatase 2)
- AGBL5 (AGBL carboxypeptidase 5)
- PACSIN1 (protein kinase C and casein kinase substrate in neurons 1)
- PHYHIPL (phytanoyl-CoA 2-hydroxylase interacting protein like)
- OLA1 (Obg like ATPase 1)
- TRIM68 (tripartite motif containing 68)

Shown not to apply (4):
- SPARC : located in, IDA PMID:1737102
- METTL8 (methyltransferase 8, tRNA N3-cytidine)
- PM20D2 (peptidase M20 domain containing 2): is active in, IBA
- SIRT1 : located in, IDA PMID:15469825

Complexes and other annotated entities (105):
- Hydride transfer complex: located in, IDA PMID:34547241
- CIAO1-CIAO2B-CIAO3-MMS19 cytosolic iron-sulfur protein assembly complex: located in, NAS PMID:23585563
- HSALNT0401519: located in, IEA
- Phenylalanyl-tRNA synthetase complex: located in, NAS PMID:20223217
- NUBP1-NUBP2 iron-sulfur cluster assembly scaffold complex: located in, NAS PMID:32222833
- PRMT5 methylosome complex, RIOK1 variant: located in, IDA PMID:34358446
- VCP-NSFL1C AAA ATPase complex: located in, NAS PMID:16601695
- ALKBH8 (alkB homolog 8, tRNA methyltransferase): is active in, IBA | located in, EXP PMID:17979886; EXP PMID:20308323; IDA PMID:34948388; IEA
- TRMT11 (tRNA methyltransferase 11): is active in, IDA PMID:34948388; IBA | located in, IDA PMID:34948388; IEA
- NatA N-alpha-acetyltransferase complex, NAA11-NAA15 variant: located in, NAS PMID:16638120
- BRISC complex: located in, NAS PMID:31253574
- HSALNT0401520: located in, IEA
- Caspase-7 complex: located in, IDA PMID:17167422
- AIM2 inflammasome: located in, NAS PMID:19158676
- ATOH7 (atonal bHLH transcription factor 7): located in, IEA
- sRNA (ENSG00000277830.1): located in, IEA
- HSALNT0401522: located in, IEA
- G3BP2-USP10, deubiquitinase complex: located in, NAS PMID:23279204
- SKI complex: located in, NAS PMID:16024656
- COP9 signalosome variant 1: located in, IDA PMID:24421388
- Cytoplasmic histone acetyltransferase type B, HAT1 complex: located in, NAS PMID:22615379
- IL37-SMAD3 transcriptional repressor complex: located in, IPI PMID:20935647
- ZNFX1 antisense RNA 1: located in, IEA
- HSALNT0401532: located in, IEA
- SPRY4 intronic transcript 1 (SPRY4-IT1): located in, IEA
- CPAP-STIL complex: located in, IDA PMID:22020124
- CIAO1-CIAO2A-CIAO3 cytosolic iron-sulfur protein assembly complex: located in, NAS PMID:32222833
- USP12-WDR20 deubiquitinase complex: located in, NAS PMID:30466959
- Cytoplasmic Pantothenate kinase 2 complex: located in, IPI PMID:12554685
- 40S cytosolic small ribosomal subunit: located in, NAS PMID:25901680
- Nascent polypeptide-associated complex: located in, IDA PMID:10982809
- ERGIC2 (ERGIC and golgi 2): located in, IDA PMID:17980171; IEA
- HSALNT0268344: located in, IEA
- HSALNT0401518: located in, IEA
- METTL5 (methyltransferase 5, N6-adenosine): located in, IDA PMID:34948388
- Nuclear cap-binding complex: located in, NAS PMID:19648179
- HSALNT0401540: located in, IEA
- HSALNT0401537: located in, IEA
- 60S cytosolic large ribosomal subunit, striated muscle variant: located in, NAS PMID:25901680
- Phosphatidylinositol 3-kinase complex, class III, ATG14 variant: located in, IEA
- tRNA-splicing ligase complex: located in, NAS PMID:21311021
- BAT3 complex: located in, IDA PMID:21636303
- Multiaminoacyl-tRNA synthetase complex: located in, NAS PMID:32644155
- sRNA (ENSG00000274721.1): located in, IEA
- ERF1-ERF3 translation release factor complex, GSPT1 variant: located in, NAS PMID:16777602
- BLOC-3 complex: located in, IDA PMID:12756248
- NatC N-alpha-acetyltransferase complex: located in, NAS PMID:19398576
- HSALNT0401521: located in, IEA
- Platelet-activating factor acetylhydrolase IB complex, alpha1-alpha1 variant: located in, NAS PMID:15572112
- HSALNT0401524: located in, IEA
- TRAPP III complex, TRAPPC2 variant: located in, NAS PMID:27066478
- HSALNT0268345: located in, IEA
- Platelet-activating factor acetylhydrolase IB complex, alpha2-alpha2 variant: located in, NAS PMID:15572112
- HSALNT0401538: located in, IEA
- LSM1-7 complex: located in, IPI PMID:19628699
- Nuclear export complex FRAT1-GSK3B: located in, IDA PMID:12223487
- C9orf72-SMCR8 complex: located in, NAS PMID:27617292
- HSALNT0401534: located in, IEA
- HEMK2 (HemK methyltransferase 2, ETF1 glutamine and histone H4 lysine): located in, IDA PMID:34948388
- NatB N-alpha-acetyltransferase complex: located in, IDA PMID:18570629
- NLRC4 inflammasome: located in, NAS PMID:24803432
- LKB1-STRAD-MO25 serine/threonine protein kinase complex, CAB39-STRADA variant: located in, IDA PMID:14517248
- TRAPP II complex, TRAPPC2 variant: located in, NAS PMID:27066478
- NLRP1 inflammasome: located in, NAS PMID:28263976
- THUMPD3-TRM112 methyltransferase complex: located in, IDA PMID:34948388
- BOLA2-GLRX3 iron-sulfur cluster assembly complex: located in, NAS PMID:32910989
- FLCN-FNIP GTPase-activating complex, FNIP1 variant: located in, IDA PMID:17028174
- PA28-alphabeta single-capped 20S proteasome complex: located in, NAS PMID:35858375
- hsa-miR-124-3p: located in, ISS (part of bone marrow macrophage)
- Huntingtin-HAP40 endosomal complex: located in, IPI PMID:16476778
- Platelet-activating factor acetylhydrolase IB complex, alpha1-alpha2 variant: located in, NAS PMID:15572112
- NLRP3 inflammasome: located in, NAS PMID:28263976
- USP12-DMWD deubiquitinase complex: located in, NAS PMID:30466959
- HSALNT0398489: located in, IEA
- BRISC-SHMT2 complex: located in, IPI PMID:31253574
- 60S cytosolic large ribosomal subunit: located in, NAS PMID:25901680
- NatA N-alpha-acetyltransferase complex, NAA11-NAA16 variant: located in, NAS PMID:16638120
- NatA N-alpha-acetyltransferase complex, NAA10-NAA15 variant: located in, IDA PMID:15496142
- HSALNT0401523: located in, IEA
- TRAPP III complex, TRAPPC2B variant: located in, NAS PMID:27066478
- G3BP1-USP10, deubiquitinase complex: located in, IPI PMID:31981475
- sRNA (ENSG00000277968.1): located in, IEA
- HSALNT0401526: located in, IEA
- sRNA (ENSG00000277967.1): located in, IEA
- HSALNT0401525: located in, IEA
- HSALNT0401535: located in, IEA
- VCP-DERL1 AAA ATPase complex: located in, NAS PMID:16601695
- ERF1-ERF3 translation release factor complex, GSPT2 variant: located in, NAS PMID:16777602
- Caspase-1 complex: located in, IDA PMID:7595215
- HSALNT0398369: located in, IEA
- lncAB360.1: located in, IEA
- SLBP-SLIP1 complex: located in, NAS PMID:23286197
- novel transcript: located in, IEA
- sRNA (ENSG00000274760.1): located in, IEA
- TRAPP II complex, TRAPPC2B variant: located in, NAS PMID:27066478
- Caspase-8 complex: located in, NAS PMID:16630894
- L-lactate dehydrogenase complex, LDHAL6B variant: located in, IDA PMID:18351441
- SHOC2-MRAS-PPP1CC complex: located in, IPI PMID:35831509
- non-coding RNA: located in, IEA
- Caspase-2 complex: located in, NAS PMID:28432080
- USP46 deubiquitinase complex: located in, NAS PMID:30466959
- Alternative nuclear cap-binding complex: located in, IDA PMID:26382858
- PA28-alphabeta double-capped 20S proteasome complex: located in, NAS PMID:35858375
- SHOC2-MRAS-PPP1CA complex: located in, IPI PMID:35831509
- Cytoplasmic thioredoxin reductase 1 complex: located in, IPI PMID:17512005

GO term: cytoplasm
The contents of a cell excluding the plasma membrane and nucleus, but including other subcellular structures.
Identifier: GO:0005737
Parent terms: is a cellular anatomical structure; part of intracellular anatomical structure
Child terms with annotated genes: cytoplasmic ubiquitin ligase complex (13); protein phosphatase type 1 complex (23); cytoplasmic exosome (RNase complex) (14); cytoplasmic cyclin-dependent protein kinase holoenzyme complex (2); phagophore assembly site (36); polkadots (2); mitochondrion (1761); vacuole (912); endoplasmic reticulum (2141); endoplasmic reticulum-Golgi intermediate compartment (140); Golgi apparatus (1578); cytosol (5163); eukaryotic translation initiation factor 2 complex (5); eukaryotic translation initiation factor 2B complex (5); eukaryotic translation initiation factor 3 complex (16); eukaryotic translation elongation factor 1 complex (5); nascent polypeptide-associated complex (5); cytoplasmic microtubule (121); neurofilament (12); cell cortex (325); acetolactate synthase complex (1); phosphorylase kinase complex (5); protein farnesyltransferase complex (2); Rab-protein geranylgeranyltransferase complex (4); phenylalanine-tRNA ligase complex (2); eukaryotic translation initiation factor 4F complex (13); sarcoplasm (87); glutamate-cysteine ligase complex (2); translation release factor complex (3); membrane coat (96); SNARE complex (46); SCAR complex (11); PAN complex (2); cytoplasmic vesicle (2624); N-terminal protein acetyltransferase complex (10); G-protein beta/gamma-subunit complex (2); mitochondrial cloud (1); Atg12-Atg5-Atg16 complex (6); proteasome storage granule (19); methylosome (14); pICln-Sm protein complex (6); SMN-Sm protein complex (18); Scrib-APC-beta-catenin complex (2); keratohyalin granule (4); cytoplasmic ribonucleoprotein granule (249); UFD1-NPL4 complex (2); microbody (149); glycogen granule (4); RAVE complex (4); contractile muscle fiber (251); multi-eIF complex (2); translation initiation ternary complex (1); tricarboxylic acid cycle heteromeric enzyme complex (14); electron transfer flavoprotein complex (2); pyruvate dehydrogenase (lipoamide) phosphatase complex (2); perinuclear region of cytoplasm (754); signal recognition particle (162); Ski complex (3); germ plasm (28); phagophore (3)
